Organism: Homo sapiens
Source: Probes & Drugs

Targets (4):
- AURKA (aurora kinase A): inhibitor
- STK16 (serine/threonine kinase 16): inhibitor; biochemical pActivity 5.71
- IRAK3 (interleukin 1 receptor associated kinase 3): inhibitor; biochemical pActivity 5.88
- GSK3B (glycogen synthase kinase 3 beta): inhibitor

Compound: GW513184X
